Organism: Arabidopsis thaliana
Source: Gene Ontology annotations
Aspect: biological process
Evidence codes: IMP mutant phenotype

Genes annotated directly (1):
- AGL31 (AGAMOUS-like 31): acts upstream of or within, IMP PMID:12724541

GO term: negative regulation of vernalization response
Any process that stops, prevents or reduces the vernalization response, by which induction of flowering is normally caused by extended exposure to cold temperatures.
Identifier: GO:0010221
Synonyms: down regulation of vernalization response; down-regulation of vernalization response; downregulation of vernalization response
Parent terms: is a regulation of vernalization response; is a negative regulation of response to stimulus
Regulates: negatively regulates vernalization response
